Organism: Danio rerio
Source: Alliance of Genome Resources curated wild-type expression
Aspect: zebrafish anatomy

Genes expressed here (31):
- anos1a (anosmin 1a): (Adult, RNA in situ) PMID:22472058
- anos1b (anosmin 1b): (Adult, RNA in situ) PMID:22472058
- auts2b (activator of transcription and developmental regulator AUTS2 b): (Juvenile:Days 30-44, RNA in situ) PMID:28626003
- creb1a (cAMP responsive element binding protein 1a): (Adult, immunohistochemistry) PMID:17531969
- cyp11a1.1 (cytochrome P450 family 11 subfamily A member 1, tandem duplicate 1): (Adult, RNA in situ) PMID:29486070
- cyp11a1.2 (cytochrome P450 family 11 subfamily A member 1, tandem duplicate 2): (Adult, RNA in situ) PMID:29486070
- cyp11c1 (cytochrome P450, family 11, subfamily C, polypeptide 1): (Adult, RNA in situ) PMID:29486070
- cyp17a1 (cytochrome P450 family 17 subfamily A member 1): (Adult, RNA in situ) PMID:29486070
- cyp17a2 (cytochrome P450, family 17, subfamily A, polypeptide 2): (Adult, RNA in situ) PMID:29486070
- cyp21a2 (cytochrome P450 family 21 subfamily A member 2): (Adult, RNA in situ) PMID:29486070
- fdx1 (ferredoxin 1): (Adult, RNA in situ) PMID:29486070
- fdx1b (ferredoxin 1b): (Adult, RNA in situ) PMID:29486070
- grm8a (glutamate metabotropic receptor 8a): (Adult, RNA in situ) PMID:35769333
- grm8b (glutamate metabotropic receptor 8b): (Adult, RNA in situ) PMID:35769333
- hsd3b1 (hydroxy-delta-5-steroid dehydrogenase, 3 beta- and steroid delta-isomerase 1): (Adult, RNA in situ) PMID:29486070
- hsd3b2 (hydroxy-delta-5-steroid dehydrogenase, 3 beta- and steroid delta-isomerase 2): (Adult, RNA in situ) PMID:29486070
- id2a (inhibitor of DNA binding 2a): (Adult, RNA in situ) PMID:26107416
- id4 (inhibitor of DNA binding 4): (Adult, RNA in situ) PMID:26107416
- kiss1ra (KISS1 receptor a): (Adult, immunohistochemistry) PMID:31471710
- kiss2 (kisspeptin 2): (Adult, immunohistochemistry) PMID:21325050; (Adult, immunohistochemistry) PMID:32470472
- npy (neuropeptide Y): (Adult, RNA in situ) PMID:10936170
- opn5 (opsin 5): (Adult, RNA in situ) PMID:27167972
- pcdh17 (protocadherin 17): (Adult, RNA in situ) PMID:25612302
- pcdh19 (protocadherin 19): (Adult, RNA in situ) PMID:25612302
- prok2 (prokineticin 2): (Adult, RNA in situ) PMID:20102264
- prr12b (proline rich 12b): (Adult, RNA in situ) PMID:38674426
- rxfp3.2b (relaxin family peptide receptor 3.2b): (Larval:Day 4, RNA in situ) PMID:24147554
- septin3 (septin 3): (Adult, RNA in situ) PMID:28261064
- septin5a (septin 5a): (Adult, RNA in situ) PMID:28261064
- septin5b (septin 5b): (Adult, RNA in situ) PMID:28261064
- zbtb18 (zinc finger and BTB domain containing 18): (Adult, RNA in situ) PMID:26107416

Structure: ventral entopeduncular nucleus of ventral telencephalon
Peripheral nucleus of the ventral telencephalon that is a band of tightly packed cells starting at the level of the anterior commissure and extends into the telencephalo-diencephalic boundary region. From Neuroanatomy of the Zebrafish Brain.
Identifier: ZFA:0000299
Synonyms: endopeduncular nucleus, ventral part; entopeduncular nucleus, ventral part; ENv; nucleus entopeduncularis, pars ventralis; ventral entopeduncular nucleus V
Parent terms: is a peripheral nucleus of ventral telencephalon
